# ectodermal cell

Organism: Danio rerio
Source: ZFIN single-gene phenotypes, by affected structure or process
Aspect: zebrafish anatomy

A cell of the outer of the three germ layers of the embryo.

Genes whose perturbation gives this phenotype (2):
- wnt8a (wingless-type MMTV integration site family, member 8a): (nucleus absent) AB/TU + MO2-wnt8a ZDB-PUB-141106-9
- wnt5b (wingless-type MMTV integration site family, member 5b): (cell projection spatial deviation) WT + MO1-wnt5b ZDB-PUB-030408-5; (circular) WT + MO1-wnt5b ZDB-PUB-030408-5; (circular) wnt5b<ta98/ta98> ZDB-PUB-030408-5

Identifier: ZFA:0009137
Synonyms: ectoderm cell
Parent terms: is a anatomical entity; is a cell; part of ectoderm
